Organism: Homo sapiens
Source: Enrichr library Rare Diseases AutoRIF ARCHS4 Predictions
Set type: genes associated with a disease
Resource: https://amp.pharm.mssm.edu/geneshot/

Genes (200):
ADAM11, KCNT1, TMEM130, KCNS1, GABBR1, SLC6A17, SV2A, SLC1A2, SCD5, KCNC2, RIMS3, CHN1, RP5-1187M17.10, CHRM1, NDRG2, SYP, PPFIA4, SV2B, MAPK8IP1, KIF1B, TMOD2, HAPLN4, SYT1, FAM163B, LONRF2,
ADGRB2, SYNGR1, NAPB, THRA, ATP1B2, MAPK8IP2, SNAP91, LYNX1, NMNAT2, SCAMP5, ARHGEF4, SEPTIN3, SLC17A7, ATP2B2, GABBR2, CADM2, SPTBN4, PHYHIP, ATP6V0A1, GRIN1, SEPTIN5, DLGAP1, CPLX1, FAM131B, SNPH,
UNC13A, GPRC5B, CA11, FBXL16, RPH3A, NYAP1, KCNC1, NPTXR, DIRAS1, DNM1, PREPL, PRKAR1B, SYT11, RAB3A, PPP2R2C, LMTK3, MPPED1, MAPRE3, NDRG4, BSN, ANK2, FAIM2, GNAO1, AGAP2, KNDC1,
PITPNM3, DLG4, KCNA1, PSD, NRGN, GDI1, CALM1, PEX5L, SEPTIN4, NCDN, DIRAS2, SLC6A7, SNCB, BRSK2, KCNJ4, KCNQ2, AK5, KCNJ9, CLSTN3, HPCA, DNAJC6, SRCIN1, YWHAH, ASPNAT, CASKIN1,
MAST1, TPPP, STX1B, VSNL1, GABRA1, TMEM59L, SLC8A2, CPLX2, SCN2B, PCDHGC5, SLC22A17, SCN3B, CEND1, CPNE6, ENC1, CLIP3, ATP1A3, JPH3, GALNT17, CALM3, MAPT, ZNF365, SYN1, RBFOX1, CDK5R2,
SULT4A1, VAMP2, PNMA2, ENO2, B3GAT1, SYNPR, SNAP25, KCNA2, NCS1, RASGRF1, ACSL6, ADCY1, EPB41L1, RBFOX3, PDZD4, RAB6B, APBA1, DOCK3, JPH4, SLC6A1, FRRS1L, MTURN, MAP1A, PNMA8B, GABRD,
SLC12A5, SYN2, RUNDC3A, PRRT2, PACSIN1, CAMK2A, NRXN2, CREG2, CAMK2N1, KIF1A, IQSEC3, TUBB4A, DDN, KCNH3, GAS7, LGI3, IDS, UNC5A, NGEF, DLG2, CTNND2, BRSK1, CAMK2B, ARNT2, RAPGEF4,
HCN2, PAQR6, HPCAL4, STXBP1, GRIN2A, NFASC, CADM3, TMEM151B, ATP2B3, APBB1, PTPN5, KIF3C, KIF5A, SCN1B, CABP1, PHF24, STMN3, PLEKHB1, KIAA0513, CAMKK2, OLFM1, CCK, APLP1, CHD5, PIANP

Gene set: Epilepsy benign neonatal dominant form
